Organism: Homo sapiens
Source: ChEA3 tissue library, liver
Content: genes co-expressed with the factor in samples of this tissue

Co-expressed genes (300):
SOCS2 CDC37L1 NDUFA5 NDUFAF4 GPAT3 C9orf72 HDIP1 ETFRF1 IL1RN LYSMD2 NKIRAS1 TBC1D15 YPEL2 TRIB1 MAFF SDC4 FRMD4B SERPINB8 YAF2 CPNE8 UBE2B ALAS1 GADD45B MEAF6 N4BP2L1
AIG1 CXCL2 RNFT1 ISCA1 PNRC1 NFIL3 GK UBE2W C1D NCALD SCML1 EVA1A CCL2 RETREG1 CMC2 SOCS6 FOXO1 COQ10B TRMT11 GADD45A CFHR2 TMBIM4 DERA SELENOK SPP2
LURAP1L MAGOHB LRRC69 PHLDA1 ETS2 TEX30 CCDC28A HGF ZFAND6 EIF1B VNN3P C18orf32 RMDN2 CRBN CRIPT PXDC1 GCLM TANK MPC1 SDHD NEUROD1 MCEE WEE1 IFT43 AGTR1
AADAC CSRNP1 GPR183 BET1 SLC22A10 MICU3 CYB5A AKIRIN2 RPSAP48 LYPLAL1 RNF168 MTHFD2L ACADM DEPDC7 LECT2 TCIM CHIC2 RLIG1 NSUN6 LYRM1 NEUROD2 GAREM1 PON3 GRHL1 PLPP3
CNIH1 LEAP2 PRR18 MRPL32 ASPA RCL1 CRY1 SGMS2 BNIP2 NDUFB6 CD14 BLNK ZC2HC1C FGL2 ING3 MT1JP IRF8 COLEC10 CYP3A4 ISOC1 EDNRB SMIM19 DUSP6 CYP39A1 RAB21
CETP RIDA SERTAD1 AADACP1 CAAP1 TSLP TTC33 KGD4 MAP3K8 MBNL2 ZNF367 RASGEF1B PSMA2 TMEM70 SULT2A1 ATF3 KLF11 LIN7C SMDT1 NRG1 TGDS TMEM126B CRADD GOLGA7 PANK1
BCO2 MIER1 ETFA KCNJ2 BCHE PGRMC1 PLSCR4 IDNK RCAN1 NNMT CASP4 CDO1 SDHAF2 RBMXL1 FGF23 PIGP BORCS7 GBP1 KLF10 RND1 TM2D3 ZNF800 WNT11 CAMTA1 NRBF2
CLEC2B ABHD18 MCL1 COL25A1 GMFG GTF2H5 EPB41L4B TMEM60 GTF2B IFT88 AP1AR LYSMD3 GREM2 PLA2G12A PSMD12 PRRG3 ZNG1C ZNF121 DHODH CD1C RBKS RNF152 SERPINB9 SUMO1 SLCO1B1
DECR1 SLC9A9 GCH1 GOT1 TMEM220 GPN3 VNN1 KMO TTC36 FGG NMRK1 ZFAND1 TSC22D2 HNMT NOAZFP FAM227B RP11-632K20.7 PPARGC1A ECM2 NDUFS4 PLIN2 C1orf162 PSMA3 KCNJ3 SLCO1B3
ARL4D HOOK1 C11orf71 CCDC71L ZBED11 GADD45G RND3 GCSH FDX1 HIBCH HES1 NCOA7 DNAJC12 EVI2A RAB27A TBXA2R NIPSNAP3A ZSWIM7 LSMEM1 GSTO1 SLC38A2 RBM7 PRXL2C TXNL1 MMADHC
CARD16 COLEC11 ST3GAL6 MRPS31 PHYH CDC26 ZNF22 C11orf58 RNF138 CEBPD IL7 ANGPTL6 MOB3C CMAHP GAS2 COX17 NFE2L2 PNPLA8 PLSCR1 PALM2AKAP2 CYP2C19 TMA7 ACOT13 SH3BGRL2 C21orf91
IGFBP1 TMEM154 RXFP1 DNAJC17 RAMP3 CTD-3092A11.1 SLC2A9 RAB5A DCTN6 ECHDC1 SLC18A2 MAPRE2 HSD11B1 PCNP RBP4 GLRX SEPTIN4 CD86 CD28 CCNH NR4A3 ZMYM5 BDH2 STXBP3 GUCY1B1

Transcription factor: CREM (cAMP responsive element modulator)
